abnormal inflammatory response
Mus musculus, Mouse Genome Informatics, Mammalian Phenotype annotations of single-gene genotypes

aberrant reaction of the microcirculation characterized by movement of fluid and leukocytes from the blood into extravascular tissues

Identifier: MP:0001845
Synonyms: inflammation; inflammatory response
Parent terms: is a abnormal immune system physiology
Child terms with annotated genes: increased inflammatory response (1089); decreased inflammatory response (293); abnormal acute inflammation (344); chronic inflammation (74); abnormal susceptibility to induced colitis (167)
Further genes annotated only to more specific terms: 1244

Genes whose perturbation gives this phenotype (78):
- Ncf1 (neutrophil cytosolic factor 1): Ncf1<tm1Shl>/Ncf1<tm1Shl> PMID:18779779
- Socs1 (suppressor of cytokine signaling 1): Socs1<tm1Wehi>/Socs1<tm1Wehi> PMID:10490099; Socs1<tm3.1Wehi>/Socs1<tm3.1Wehi> PMID:12705851
- Spp1 (secreted phosphoprotein 1): Spp1<tm1Rit>/Spp1<tm1Rit> PMID:10657301
- Ankrd2 (ankyrin repeat domain 2): Ankrd2<tm1Krc>/Ankrd2<tm1Krc> PMID:24434510
- Clec7a (C-type lectin domain family 7, member a): Clec7a<tm1Gdb>/Clec7a<tm1Gdb> PMID:17159984
- Runx3 (runt related transcription factor 3): Runx3<tm1Yg>/Runx3<tm1Yg> PMID:15514019
- Il6ra (interleukin 6 receptor, alpha): Il6ra<tm1.2Drew>/Il6ra<tm1.2Drew> PMID:20483735
- Prf1 (perforin 1 (pore forming protein)): Prf1<tm1Sdz>/Prf1<tm1Sdz> PMID:8164737
- Mmp8 (matrix metallopeptidase 8): Mmp8<tm1Otin>/Mmp8<tm1Otin> PMID:14517555
- Ciita (class II transactivator): Ciita<tm1Ccum>/Ciita<tm1Ccum> PMID:10201997
- Lyn (Lyn proto-oncogene, Src family tyrosine kinase): Lyn<tm1Sor>/Lyn<tm1Sor> PMID:16872848
- Irak3 (interleukin-1 receptor-associated kinase 3): Irak3<tm1Flv>/Irak3<tm1Flv> PMID:12150927
- Elf4 (E74 like ETS transcription factor 4): Elf4<tm1Nim>/Elf4<tm1Nim> PMID:12387738
- Plg (plasminogen): Plg<tm1Dco>/Plg<tm1Dco> PMID:12417566; Plg<tm1Dco>/Plg<+> PMID:12417566
- Sftpa1 (surfactant associated protein A1): Sftpa1<tm1Haw>/Sftpa1<tm1Haw> PMID:12740217
- Ptgdr2 (prostaglandin D2 receptor 2): Ptgdr2<tm1Tasa>/Ptgdr2<tm1Tasa> PMID:16888024
- Cyld (CYLD lysine 63 deubiquitinase): Cyld<tm1Lex>/Cyld<tm1Lex> PMID:17053834
- Ifnar1 (interferon (alpha and beta) receptor 1): Ifnar1<tm1Agt>/Ifnar1<tm1Agt> PMID:12960379
- Tgfb1 (transforming growth factor, beta 1): Tgfb1<tm1Doe>/Tgfb1<tm1Doe> PMID:1436033
- Tnfaip8l2 (tumor necrosis factor, alpha-induced protein 8-like 2): Tnfaip8l2<tm1Yhcn>/Tnfaip8l2<tm1Yhcn> PMID:18455983
- Il6st (interleukin 6 signal transducer): Il6st<tm1Ern>/Il6st<tm1Ern> PMID:18641358
- Slc37a4 (solute carrier family 37 (glucose-6-phosphate transporter), member 4): Slc37a4<tm1Jyc>/Slc37a4<tm1Jyc> PMID:12925567
- Anxa5 (annexin A5): Anxa5<tm1Epo>/Anxa5<tm1Epo> PMID:17005907
- Il10 (interleukin 10): Il10<tm1Cgn>/Il10<tm1Cgn> PMID:17111348
- Lum (lumican): Lum<tm1Wwk>/Lum<tm1Wwk> PMID:17911102
- Ifng (interferon gamma): Ifng<tm1Ts>/Ifng<tm1Ts> PMID:9653090
- Fgr (FGR proto-oncogene, Src family tyrosine kinase): Fgr<tm1Hev>/Fgr<tm1Hev> PMID:16872848
- Tnf (tumor necrosis factor): Tnf<tm1Gkl>/Tnf<tm1Gkl> PMID:16983719
- Dgkz (diacylglycerol kinase zeta): Dgkz<tm1Gak>/Dgkz<tm1Gak> PMID:31801815
- Crh (corticotropin releasing hormone): Crh<tm1Maj>/Crh<tm1Maj> PMID:15843539
- Pstpip2 (proline-serine-threonine phosphatase-interacting protein 2): Pstpip2<m1Bcs>/Pstpip2<m1Bcs> PMID:22646813
- Adora2b (adenosine A2b receptor): Adora2b<tm1Kra>/Adora2b<tm1Kra> PMID:16823489
- Npy1r (neuropeptide Y receptor Y1): Npy1r<tm1.1Wpg>/Npy1r<tm1.1Wpg> PMID:16330815
- Itgal (integrin alpha L): Itgal<tm1Bll>/Itgal<tm1Bll> PMID:16872848
- Nfkb1 (nuclear factor of kappa light polypeptide gene enhancer in B cells 1, p105): Nfkb1<tm1Brv>/Nfkb1<tm1Brv> PMID:9529315
- Kera (keratocan): Kera<tm1Cyl>/Kera<tm1Cyl> PMID:17911102
- Itgam (integrin alpha M): Itgam<tm1Myd>/Itgam<tm1Myd> PMID:16872848
- anx (anorexia): anx/anx PMID:16006007
- C3 (complement component 3): C3<tm1Crr>/C3<tm1Crr> PMID:16872848
- Prkag2 (protein kinase, AMP-activated, gamma 2 non-catalytic subunit): Prkag2<tm1.1Geno>/Prkag2<tm1.1Geno> PMID:27133129
- Ptpn2 (protein tyrosine phosphatase, non-receptor type 2): Ptpn2<tm1Mtr>/Ptpn2<tm1Mtr> PMID:14726372
- Phf11d (PHD finger protein 11D): Phf11d<m1H>/Phf11d<m1H> PMID:25091723
- Cpa3 (carboxypeptidase A3, mast cell): Cpa3<tm3(icre)Hrr>/Cpa3<+> PMID:22101159
- Rbl1 (RB transcriptional corepressor like 1): Rbl1<tm1Mru>/Rbl1<tm1Mru> PMID:9819431
- Clca1 (chloride channel accessory 1): Clca1<tm1Dgen>/Clca1<tm1Dgen> PMID:15947424
- Gnas (GNAS complex locus): Gnas<Oedsml>/Gnas<+> PMID:11001929
- Tnfaip3 (tumor necrosis factor, alpha-induced protein 3): Tnfaip3<tm1Ama>/Tnfaip3<tm1Ama> PMID:15334086
- P2rx7 (purinergic receptor P2X, ligand-gated ion channel, 7): P2rx7<tm1Ipch>/P2rx7<tm1Ipch> PMID:15777864
- Mif (macrophage migration inhibitory factor (glycosylation-inhibiting factor)): Mif<tm1Mky>/Mif<tm1Mky> PMID:15922619
- Il1r1 (interleukin 1 receptor, type I): Il1r1<tm1Quan>/Il1r1<tm1Quan> PMID:25698726
- Plcg2 (phospholipase C, gamma 2): Plcg2<Ali14>/Plcg2<+> PMID:19531496
- Tbk1 (TANK-binding kinase 1): Tbk1<tm1.1Lex>/Tbk1<+> PMID:20651301; Tbk1<tm1.1Lex>/Tbk1<tm1.1Lex> PMID:20651301
- Timd2 (T cell immunoglobulin and mucin domain containing 2): Timd2<tm1(GAL4)Pdre>/Timd2<tm1(GAL4)Pdre> PMID:16982865
- Msh2 (mutS homolog 2): Msh2<tm1Htr>/Msh2<tm1Htr> PMID:10369687
- Alox5 (arachidonate 5-lipoxygenase): Alox5<tm1Bhk>/Alox5<tm1Bhk> PMID:7809134
- Parp1 (poly (ADP-ribose) polymerase family, member 1): Parp1<tm2Zqw>/Parp1<tm2Zqw> PMID:15489954; Parp1<tm1Jmdm>/Parp1<tm1Jmdm> PMID:17184942
- Foxp3 (forkhead box P3): Foxp3<tm1Tch>/Y PMID:16275384
- Sgk3 (serum/glucocorticoid regulated kinase 3): Sgk3<fz-ica>/Sgk3<fz-ica> PMID:16026577
- Pik3cg (phosphatidylinositol-4,5-bisphosphate 3-kinase catalytic subunit gamma): Pik3cg<tm2Ehi>/Pik3cg<tm2Ehi> PMID:17720808
- Hck (Hck proto-oncogene, Src family tyrosine kinase): Hck<tm1Hev>/Hck<tm1Hev> PMID:16872848
- Mgat5 (mannoside acetylglucosaminyltransferase 5): Mgat5<tm1Jwd>/Mgat5<tm1Jwd> PMID:10700233
- Gcnt1 (glucosaminyl (N-acetyl) transferase 1, core 2): Gcnt1<tm1Jxm>/Gcnt1<tm1Jxm> PMID:9881978
- Prg2 (proteoglycan 2, bone marrow): Prg2<tm1Nal>/Prg2<tm1Nal> PMID:11067904
- Ffar2 (free fatty acid receptor 2): Ffar2<tm2Lex>/Ffar2<tm2Lex> PMID:19917676
- Tlr4 (toll-like receptor 4): Tlr4<lps-2J>/Tlr4<lps-2J> PMID:16322526; Tlr4<tm1Aki>/Tlr4<lps-2J> PMID:16322526
- Sash3 (SAM and SH3 domain containing 3): Sash3<tm1Hlz>/Sash3<tm1Hlz> PMID:16227612
- Tom1l2 (target of myb1-like 2 (chicken)): Tom1l2<Gt(XG909)Byg>/Tom1l2<Gt(XG909)Byg> PMID:18343975
- Stat4 (signal transducer and activator of transcription 4): Stat4<tm1Gru>/Stat4<tm1Gru> PMID:15041039
- Gba1 (glucosylceramidase beta 1): Gba1<tm1Rlp>/Gba1<tm1Rlp> PMID:11994410
- Nipbl (NIPBL cohesin loading factor): Nipbl<Gt(RRS564)Byg>/Nipbl<+> PMID:19763162
- Rabgef1 (RAB guanine nucleotide exchange factor (GEF) 1): Rabgef1<tm1Glli>/Rabgef1<tm1Glli> PMID:15235600
- Nos2 (nitric oxide synthase 2, inducible): Nos2<tm1Lau>/Nos2<tm1Lau> PMID:12562678
- Elane (elastase, neutrophil expressed): Elane<tm1Sds>/Elane<tm1Sds> PMID:16872848
- Ccl1 (C-C motif chemokine ligand 1): Ccl1<tm1Sman>/Ccl1<tm1Sman> PMID:18714025
- Ptges (prostaglandin E synthase): Ptges<tm1Aki>/Ptges<tm1Aki> PMID:15140897
- Mmp2 (matrix metallopeptidase 2): Mmp2<tm1Ito>/Mmp2<tm1Ito> PMID:9500469
- Ptpn6 (protein tyrosine phosphatase, non-receptor type 6): Ptpn6<me-v>/Ptpn6<me-v> PMID:7840851
- Il6 (interleukin 6): Il6<tm1Mur>/Il6<tm1Mur> PMID:12957371; Il6<tm1Kopf>/Il6<tm1Kopf> PMID:20483735
